Set: 46,XX ovarian dysgenesis-short stature syndrome ORPHA:444048
Species: Homo sapiens
Database: Enrichr library Orphanet Augmented 2021
Set type: genes associated with a disease
Resource: http://www.orphadata.org/

Genes (101):
- HAUS3 (HAUS augmin like complex subunit 3)
- ATP6V0A2 (ATPase H+ transporting V0 subunit a2)
- ATXN7 (ataxin 7)
- METTL25 (methyltransferase like 25)
- SLFN12L (schlafen family member 12 like)
- ZBTB24 (zinc finger and BTB domain containing 24)
- HELZ (helicase with zinc finger)
- REL (REL proto-oncogene, NF-kB subunit)
- ZNF800 (zinc finger protein 800)
- MTO1 (mitochondrial tRNA translation optimization 1)
- MCM9 (minichromosome maintenance 9 homologous recombination repair factor)
- PHIP (PHIP subunit of CUL4-Ring ligase complex)
- CHD1 (chromodomain helicase DNA binding protein 1)
- CEP135 (centrosomal protein 135)
- ZNF101 (zinc finger protein 101)
- STK4 (serine/threonine kinase 4)
- SCAF11 (SR-related CTD associated factor 11)
- CYP20A1 (cytochrome P450 family 20 subfamily A member 1)
- CENPC (centromere protein C)
- MORC3 (MORC family CW-type zinc finger 3)
- PHC3 (polyhomeotic homolog 3)
- ACAP2 (ArfGAP with coiled-coil, ankyrin repeat and PH domains 2)
- USP3 (ubiquitin specific peptidase 3)
- TENT2 (terminal nucleotidyltransferase 2)
- VPS13B (vacuolar protein sorting 13 homolog B)
- RAPGEF6 (Rap guanine nucleotide exchange factor 6)
- INTS6 (integrator complex subunit 6)
- INO80D (INO80 complex subunit D)
- ZNF267 (zinc finger protein 267)
- WAPL (WAPL cohesin release factor)
- ELF2 (E74 like ETS transcription factor 2)
- TRPM7 (transient receptor potential cation channel subfamily M member 7)
- SETX (senataxin)
- PGBD2 (piggyBac transposable element derived 2)
- MAP3K1 (mitogen-activated protein kinase kinase kinase 1)
- ZNF765 (zinc finger protein 765)
- SMG1P1 (SMG1 pseudogene 1)
- SLC60A2 (solute carrier family 60 member 2)
- KDM5A (lysine demethylase 5A)
- ZNF136 (zinc finger protein 136)
- SHPRH (SNF2 histone linker PHD RING helicase)
- CYB5R4 (cytochrome b5 reductase 4)
- PAPOLG (poly(A) polymerase gamma)
- ZNF107 (zinc finger protein 107)
- ATAD2B (ATPase family AAA domain containing 2B)
- PCF11 (PCF11 cleavage and polyadenylation factor subunit)
- XRN1 (5'-3' exoribonuclease 1)
- ARID2 (AT-rich interaction domain 2)
- VTI1A (vesicle transport through interaction with t-SNAREs 1A)
- SMCHD1 (structural maintenance of chromosomes flexible hinge domain containing 1)
- TUT7 (terminal uridylyl transferase 7)
- CRLF3 (cytokine receptor like factor 3)
- VCPIP1 (valosin containing protein interacting protein 1)
- CEP350 (centrosomal protein 350)
- PAN3 (poly(A) specific ribonuclease subunit PAN3)
- THADA (THADA armadillo repeat containing)
- GDAP2 (ganglioside induced differentiation associated protein 2)
- TET2 (tet methylcytosine dioxygenase 2)
- ZNF430 (zinc finger protein 430)
- PGGT1B (protein geranylgeranyltransferase type I subunit beta)
- CNTRL (centriolin)
- ESCO1 (establishment of sister chromatid cohesion N-acetyltransferase 1)
- USF3 (upstream transcription factor family member 3)
- ZBTB11 (zinc finger and BTB domain containing 11)
- ZNF564 (zinc finger protein 564)
- BAZ1A (bromodomain adjacent to zinc finger domain 1A)
- ZNF124 (zinc finger protein 124)
- ZNF451 (zinc finger protein 451)
- LINS1 (lines homolog 1)
- DCLRE1C (DNA cross-link repair 1C)
- NAA16 (N-alpha-acetyltransferase 16, NatA auxiliary subunit)
- RESF1 (retroelement silencing factor 1)
- CDKAL1 (CDKAL1 threonylcarbamoyladenosine tRNA methylthiotransferase)
- ZNF407 (zinc finger protein 407)
- USP15 (ubiquitin specific peptidase 15)
- ZNF611 (zinc finger protein 611)
- RC3H1 (ring finger and CCCH-type domains 1)
- ZNF586 (zinc finger protein 586)
- RBM15 (RNA binding motif protein 15)
- SMG1P3 (SMG1 pseudogene 3)
- SMG1P5 (SMG1 pseudogene 5)
- ZNF675 (zinc finger protein 675)
- KIAA0825 (KIAA0825)
- NPAT (nuclear protein, coactivator of histone transcription)
- SP3 (Sp3 transcription factor)
- ZNF557 (zinc finger protein 557)
- ZC3HAV1 (zinc finger CCCH-type containing, antiviral 1)
- CDC14A (cell division cycle 14A)
- MCPH1 (microcephalin 1)
- QTRT2 (queuine tRNA-ribosyltransferase accessory subunit 2)
- NSUN3 (NOP2/Sun RNA methyltransferase 3)
- AL023806
- ZNF394 (zinc finger protein 394)
- UBR2 (ubiquitin protein ligase E3 component n-recognin 2)
- MIS18BP1 (MIS18 binding protein 1)
- HELB (DNA helicase B)
- LCOR (ligand dependent nuclear receptor corepressor)
- DCP2 (decapping mRNA 2)
- ZNF490 (zinc finger protein 490)
- ULK4 (unc-51 like kinase 4)
- EPC1 (enhancer of polycomb 1)
